protein localization to motile cilium
Sus scrofa, Gene Ontology annotations

A process in which a protein is transported to, or maintained in, a location within a motile cilium.

Identifier: GO:0120229
Parent terms: is a protein localization to cilium
Aspect: biological process
Evidence codes: IEA electronic annotation

Genes annotated directly (3):
- DNAAF11 (dynein axonemal assembly factor 11): involved in, IEA
- ODAD4 (outer dynein arm docking complex subunit 4): involved in, IEA
- CFAP58 (cilia and flagella associated protein 58): involved in, IEA
